Set: sost-related sclerosing bone dysplasia
Species: Homo sapiens
Database: Harmonizome dataset DISEASES Text-mining Gene-Disease Association Evidence Scores
Description: A hyperostosis that has_material_basis_in a mutation in the SOST gene which results_in overgrowth of endosteal bone producing dense and wide bones throughout the body especially located_in skull. (Human Disease Ontology, DOID_0080036)
Set type: disease
Association: gene-disease associations from automated text-mining of biomedical literature
Measurement: association by text-mining

Genes (51):
SOST, LRP5, LRP6, MEF2C, SRP9P1, SRP9, MEOX1, GPHA2, WNT3A, KREMEN1, NOG, SP7, SOSTDC1, DKK1, WNT1, YIPF2, PTGER2, CHRD, BMP6, WNT7B, LRP4, RUNX2, MEF2A, DOK7, ADAM28,
BMP1, DLX5, BGLAP, YIPF1, RAPSN, GREM1, LOXL2, MYEF2, COL1A1, GREM2, LDLR, COL1A2, ALPG, ALPP, ALPL, FGF8, TRPV4, MSX2, AXIN2, PTH, GLI3, PHEX, LEF1, BMP7, SOX9,
MUSK
